# Destabilization of mRNA by AUF1 (hnRNP D0)

Organism: Homo sapiens
Source: Enrichr library BioPlanet 2019
Set type: genes taking part in a curated pathway
Resource: https://tripod.nih.gov/bioplanet/

Genes (66):
CD207, PSMA7, PSMA2, PSMC5, PSMD1, PSMA5, FCGR1BP, PSMC2, HSPB1, PSMC4, PSMB9, PSMD7, PSMD4, CDK4, PSMC1, EIF4G1, CUL5, PSMD10, PSME3, HSPA8, PSMD6, HSPA1A, PSME4, PSMB11, UBB,
PSMB10, PSME1, PSMB1, ELOC, PSMC6, PSMD11, PSMB7, PSMA4, PSMA1, PSMD8, PSMD2, UBC, PSMD12, PSMA6, CCND1, PSMD13, PSMA8, PSMA3, PSMB3, PSMB6, MRC2, APOBEC3G, PSMF1, MRC1, PSMB2,
FCGR1A, PABPC1, PSMD9, PSMD14, PSME2, PSMD3, PSMB5, RPS27A, UBA52, PSMB8, PSMD5, PSMB4, RBX1, ELOB, PSMC3, HNRNPD
